optic nerve morphogenesis (GO:0021631)
Danio rerio, FishEnrichr library GO Biological Process GeneRIF

Set type: genes linked to the term through PubMed papers that mention both

Genes (9):
- islr2 (immunoglobulin superfamily containing leucine rich repeat 2)
- six3a (SIX homeobox 3a)
- crb2a (crumbs cell polarity complex component 2a)
- crb1 (crumbs cell polarity complex component 1)
- myo5b (myosin VB)
- pals1a (protein associated with LIN7 1, MAGUK p55 family member a)
- rtn4b (reticulon 4b)
- crb2b (crumbs cell polarity complex component 2b)
- rab10 (RAB10, member RAS oncogene family)
